Transcription factor: HSF5 (heat shock transcription factor 5)
Species: Homo sapiens
Database: ChEA3, Enrichr query co-occurrence library
Content: the 300 genes that most often appear with the factor in gene lists submitted for enrichment analysis

Co-occurring genes (298):
CXCL10, LGALS12, ANK1, EGR1, MRTFA, SOX30, PLPPR3, LPAR1, HOOK1, DLEC1, FOS, RGS18, PXDN, PTP4A3, NCOA3, CELSR1, VSIG2, BACH2, TINAGL1, TEX14, CHD6, IRF8, AURKB, HOOK2, LEF1,
BHLHE40, HHAT, HECA, FMO4, CPA4, ATF3, ESRRG, LHFPL3, LGALSL, LRIG1, HOOK3, IKZF1, EGR3, COLEC11, NLRP6, CADPS2, EGR2, CACNA1A, ADH7, PROM1, C1QTNF1, AFF3, PRDM16, ZFHX3, FZD9,
CD69, DDX4, SMIM29, NPPC, TRANK1, SLC6A2, EPAS1, CD200R1, NR4A3, PRDM1, CDH19, MOCOS, RSAD2, FBF1, TRPM2, BCL11A, PCDHB16, PDPK1, ELAVL2, SELL, CUX2, CCR7, PLEC, PRKCB, LGALS13,
DLGAP2, ZBTB16, MMP25, AKAP12, SCML4, DUSP12, RCSD1, DDR2, TENT5C, NFIA, FLT3, CNKSR2, NOG, GFI1, PKN1, NLRP14, NRCAM, BCL11B, RIPOR2, IQGAP2, CREB5, CALHM6, PAX5, MELTF, OBSCN,
TDRD9, SGK3, MAEL, STAT4, SERPINB8, GATA3, SLC25A31, AJAP1, NPTX2, IGF1R, HIC1, TBX21, PLA2G7, DUSP5, TDRD1, JAZF1, CR2, KLF4, KLF2, DOCK2, CCL2, CBFA2T3, GBP4, MYB, EDN1,
CCN2, ZAP70, ICOS, PIGU, ADGRG6, XAF1, AGAP2, PTPN20, STAG3, TXK, CHEK2, HOPX, JCHAIN, ABCB1, MME, EFNA2, HTRA4, MLF2, EBF1, TBX4, ELMO1, BANK1, RELN, STK33, CDH13,
USP44, IL7R, ZBP1, GPR160, LOXL2, DMTF1, STK31, DACT1, GDF15, NR4A2, TOX, CALN1, CD38, FLT1, RORA, SORL1, DUSP6, EGFR, GRB10, BTLA, DDX43, DHX15, LYL1, SKAP1, HDAC9,
ATXN1, ENPP2, GTSF1, ADAMTS1, TCP11, PMAIP1, AFAP1L2, BTG2, RBM46, HORMAD1, RUNX1T1, KIT, FOXP1, LTF, XK, SH3RF3, PPM1E, IKZF3, TC2N, GMPR, FBP1, ETS2, UHRF1, SLC47A1, SLC27A2,
GPAT2, PPP1R16B, CXXC1, PAPOLB, FCGBP, KCNH4, IPCEF1, CA4, GRAP2, RASD1, DPP4, CA2, TRAF3, TNFAIP3, TIMP3, MACC1, POU4F1, DAZL, ONECUT2, CD37, FCMR, F5, TTN, TXNIP, CCN1,
GPAT3, OAS2, HOXA5, FOSB, IRF1, OSER1, ID4, GPC5, PTGER2, SORCS3, LRP2, PRKCSH, IGF2BP3, SHANK2, SYNE1, RFX4, FSTL4, YBX2, FOSL1, PSTPIP1, PTGS2, SYCP2, CPNE1, FREM2, NEXN,
S100G, PCDHGA5, ETS1, CRTAM, ABCA13, TCF7, MPO, TSPOAP1, FADS1, LMO7, IFIT1, CXCR4, FRZB, UXT, MAP4K5, DPYSL2, FOXJ1, NRXN3, PLCL2, GNA15, TCFL5, DUSP29, KCNMB3, ADGRL3, MGAM,
BCAT1, HOXA1, TENM4, TERB1, PLAGL1, IGF2BP1, NPAS3, KCNMA1, SMC1B, ROPN1L, DCC, SPTA1, CYP21A2, MMP9, HEY1, KCNA3, SLC44A3, JUN, BMPER, ICAM1, LANCL3, PLXNC1, FAM184A
